B-H2 (BarH2)
Drosophila melanogaster, TFLink, small- and large-scale evidence

Targets (62):
Arl1, Arp3, BCAS2, brm, CaMKI, CG10165, CG10467, CG10467-RA, CG10931, CG11089, CG11257, CG11257-RA, CG11357, CG12321, CG13016, CG13018, CG31381, CG31381-RA, CG31999, CG32017, CG32243, CG3744, CG42775-RA, CG5757, CHMP2B,
Cyp6u1, ey, Fur1, gish, Glyp, gw, HmgZ, Hs2st, Kif3C, Ldh, loj, MED17, mRpL23, msk, myo, Nup37, prage, pre-mod(mdg4)-AB, pre-mod(mdg4)-AD, pre-mod(mdg4)-AE, pre-mod(mdg4)-C, pre-mod(mdg4)-E, pre-mod(mdg4)-U, pre-mod(mdg4)-V, pre-mod(mdg4)-W,
pre-mod(mdg4)-X, pre-mod(mdg4)-Y, RanGAP, RpL4, RpS27, RpS3A, sp3, su(r), sub, Tcs5, Ufsp1, Vps33B
